GO0032714 negative regulation of interleukin 5 production
Homo sapiens, miEAA, miRWalk GO mature

microRNAs (4):
hsa-miR-193b-3p, hsa-mir-31, hsa-miR-31-5p, hsa-miR-34a-5p
